Organism: Candida albicans SC5314
Source: Candida Genome Database phenotype annotations

Genes whose perturbation gives this phenotype (1):
- NDU1: null, homozygous diploid, classical genetics PMID:33720927

Phenotype: respiratory growth: decreased (acetate)
Parent terms: is a respiratory growth: decreased
